# Ganglioside GD1b (d18:0/25:0)

Organism: Homo sapiens
Source: Harmonizome dataset HMDB Metabolites of Enzymes
Set type: metabolite
Association: protein-metabolite associations by manual literature curation
Measurement: association by literature curation

Genes (39):
- B3GALT5 (beta-1,3-galactosyltransferase 5)
- B3GNT5 (UDP-GlcNAc:betaGal beta-1,3-N-acetylglucosaminyltransferase 5)
- CD1A (CD1a molecule)
- CD1B (CD1b molecule)
- CD1C (CD1c molecule)
- CD1D (CD1d molecule)
- CD1E (CD1e molecule)
- CPTP (ceramide-1-phosphate transfer protein)
- GBA2 (glucosylceramidase beta 2)
- GBGT1 (globoside alpha-1,3-N-acetylgalactosaminyltransferase 1 (FORS blood group))
- GLTP (glycolipid transfer protein)
- GLTPD2 (glycolipid transfer protein domain containing 2)
- GM2A (ganglioside GM2 activator)
- GPAA1 (glycosylphosphatidylinositol anchor attachment 1)
- LBP (lipopolysaccharide binding protein)
- NPC2 (NPC intracellular cholesterol transporter 2)
- PIGA (phosphatidylinositol glycan anchor biosynthesis class A)
- PIGB (phosphatidylinositol glycan anchor biosynthesis class B)
- PIGC (phosphatidylinositol glycan anchor biosynthesis class C)
- PIGF (phosphatidylinositol glycan anchor biosynthesis class F)
- PIGG (phosphatidylinositol glycan anchor biosynthesis class G (EMM blood group))
- PIGH (phosphatidylinositol glycan anchor biosynthesis class H)
- PIGK (phosphatidylinositol glycan anchor biosynthesis class K)
- PIGL (phosphatidylinositol glycan anchor biosynthesis class L)
- PIGM (phosphatidylinositol glycan anchor biosynthesis class M)
- PIGN (phosphatidylinositol glycan anchor biosynthesis class N)
- PIGO (phosphatidylinositol glycan anchor biosynthesis class O)
- PIGP (phosphatidylinositol glycan anchor biosynthesis class P)
- PIGQ (phosphatidylinositol glycan anchor biosynthesis class Q)
- PIGS (phosphatidylinositol glycan anchor biosynthesis class S)
- PIGT (phosphatidylinositol glycan anchor biosynthesis class T)
- PIGU (phosphatidylinositol glycan anchor biosynthesis class U)
- PIGV (phosphatidylinositol glycan anchor biosynthesis class V)
- PIGW (phosphatidylinositol glycan anchor biosynthesis class W)
- PIGX (phosphatidylinositol glycan anchor biosynthesis class X)
- PIGY (phosphatidylinositol glycan anchor biosynthesis class Y)
- PIGZ (phosphatidylinositol glycan anchor biosynthesis class Z (Gwada blood group))
- PLEKHA8 (pleckstrin homology domain containing A8)
- PLEKHA8P1 (pleckstrin homology domain containing A8 pseudogene 1)

Link: http://www.hmdb.ca/metabolites/HMDB11819
